Organism: Homo sapiens
Source: miEAA, GO Annotations indirect mature

microRNAs (63):
hsa-let-7b-5p, hsa-miR-100-3p, hsa-miR-1224-5p, hsa-miR-1228-3p, hsa-miR-124-3p, hsa-miR-1246, hsa-miR-1285-3p, hsa-miR-183-5p, hsa-miR-193b-3p, hsa-miR-25-3p, hsa-miR-26b-5p, hsa-miR-30b-3p, hsa-miR-3186-5p, hsa-miR-3187-5p, hsa-miR-3190-5p, hsa-miR-32-5p, hsa-miR-3200-3p, hsa-miR-323b-3p, hsa-miR-331-3p, hsa-miR-335-5p, hsa-miR-363-3p, hsa-miR-367-3p, hsa-miR-3915, hsa-miR-3926, hsa-miR-3928-3p,
hsa-miR-3934-5p, hsa-miR-3973, hsa-miR-3978, hsa-miR-4325, hsa-miR-4689, hsa-miR-4764-5p, hsa-miR-4786-5p, hsa-miR-4999-3p, hsa-miR-503-5p, hsa-miR-508-5p, hsa-miR-5189-5p, hsa-miR-520g-3p, hsa-miR-520h, hsa-miR-548s, hsa-miR-552-3p, hsa-miR-5583-3p, hsa-miR-578, hsa-miR-612, hsa-miR-615-3p, hsa-miR-6504-3p, hsa-miR-6507-3p, hsa-miR-6512-3p, hsa-miR-661, hsa-miR-6720-5p, hsa-miR-6771-3p,
hsa-miR-6807-5p, hsa-miR-6849-3p, hsa-miR-6858-5p, hsa-miR-6860, hsa-miR-6872-3p, hsa-miR-7151-3p, hsa-miR-766-3p, hsa-miR-7703, hsa-miR-8076, hsa-miR-92a-3p, hsa-miR-92b-3p, hsa-miR-939-3p, hsa-miR-98-5p

microRNA set: regulation of G1 to G0 transition (GO:1903450)
